Organism: Gallus gallus
Source: Gene Ontology annotations
Aspect: biological process
Evidence codes: ISS sequence or structural similarity

Genes annotated directly (1):
- HDAC9 (histone deacetylase 9): involved in, ISS

Further genes annotated to more specific terms (32):
A0A8V0ZUU8, ATP11A, BHLHA15, BHLHE41, BMP10, BMP2, BMP4, CCN3, DLL1, EXFABP, FBXO22, FRS2, FZD7, IGF1, LMOD3, MAML1, MEF2C, MYF5, MYF6, MYLK, MYOCD, MYOD1, MYOG, NKX2-5, NOTCH1,
PIEZO1, PROX1, RBM24, SIK1, SOX6, WNT3A, WNT4

GO term: regulation of striated muscle cell differentiation
Any process that modulates the frequency, rate or extent of striated muscle cell differentiation.
Identifier: GO:0051153
Parent terms: is a regulation of muscle cell differentiation
Regulates: regulates striated muscle cell differentiation
Child terms with annotated genes: regulation of myotube differentiation (20); negative regulation of striated muscle cell differentiation (10); positive regulation of striated muscle cell differentiation (20); regulation of cardiac muscle cell differentiation (8)
